Organism: Homo sapiens
Source: GenCC gene-disease validity submissions

Genes (1):
- HCFC1 (host cell factor C1): moderate (x-linked, Ambry Genetics); strong (x-linked, Labcorp Genetics (formerly Invitae)) PMID:23000143 PMID:24011988; supportive (x-linked, Orphanet) PMID:24011988; definitive (x-linked, G2P) PMID:24011988; 1 more

Disease: methylmalonic acidemia with homocystinuria, type cblX
Identifier: MONDO:0010657
